Organism: Mus musculus
Source: Gene Ontology annotations
Aspect: biological process
Evidence codes: IEA electronic annotation; ISO sequence orthology

Genes annotated directly (1):
- Por (cytochrome p450 oxidoreductase): involved in, IEA; ISO

GO term: organofluorine metabolic process
The chemical reactions and pathways involving organofluorine compounds, as carried out by individual cells.
Identifier: GO:0090346
Parent terms: is a organohalogen metabolic process
